receptor tyrosine kinase binding (GO:0030971)
Caenorhabditis elegans, WormEnrichr library GO Molecular Function GeneRIF

Set type: genes linked to the term through PubMed papers that mention both

Genes (33):
aha-1 ahr-1 aip-1 cam-1 cdc-42 cebp-1 daf-16 daf-19 daf-2 erm-1 ets-4 goa-1 hel-1 ins-18 let-23 lin-18 lin-7 mib-1 nhr-49 par-3 par-6 pha-4 pqm-1 rab-7 rig-3
rnt-1 sar-1 skn-1 sli-1 svh-2 vab-1 wve-1 ztf-16
